Organism: Homo sapiens
Source: Enrichr library Achilles fitness
Set type: genes whose shRNA knockdown changes the fitness of a cancer cell line more than in other lines
Resource: http://www.broadinstitute.org/achilles

Fitness increased (112):
- ADAMDEC1 (ADAM like decysin 1)
- AGBL3 (AGBL carboxypeptidase 3)
- AGTRAP (angiotensin II receptor associated protein)
- ARHGAP29 (Rho GTPase activating protein 29)
- ARHGAP39 (Rho GTPase activating protein 39)
- ARID1A (AT-rich interaction domain 1A)
- BLOC1S1 (biogenesis of lysosomal organelles complex 1 subunit 1)
- BLOC1S1-RDH5 (BLOC1S1-RDH5 readthrough)
- BRAF (B-Raf proto-oncogene, serine/threonine kinase)
- CABP1 (calcium binding protein 1)
- CD209 (CD209 molecule)
- CD47 (CD47 molecule)
- CHRNB2 (cholinergic receptor nicotinic beta 2 subunit)
- CLASP1 (cytoplasmic linker associated protein 1)
- CNOT4 (CCR4-NOT transcription complex subunit 4)
- COPE (coat protein complex I subunit epsilon)
- CTNNB1 (catenin beta 1)
- DDIT4 (DNA damage inducible transcript 4)
- EFCAB3 (EF-hand calcium binding domain 3)
- EPC1 (enhancer of polycomb 1)
- ERI1 (exoribonuclease 1)
- EXOSC1 (exosome component 1)
- F11R (F11 receptor)
- FBLN1 (fibulin 1)
- FCGR1A (Fc gamma receptor Ia)
- FGFR1 (fibroblast growth factor receptor 1)
- FOXM1 (forkhead box M1)
- GABRQ (gamma-aminobutyric acid type A receptor subunit theta)
- GIMAP4 (GTPase, IMAP family member 4)
- GOLGA4 (golgin A4)
- GPAT4 (glycerol-3-phosphate acyltransferase 4)
- GPR27 (G protein-coupled receptor 27)
- GPSM1 (G protein signaling modulator 1)
- GVINP1 (GTPase, very large interferon inducible pseudogene 1)
- H2AB2 (H2A.B variant histone 2)
- H4C13 (H4 clustered histone 13)
- HNRNPA1L2 (heterogeneous nuclear ribonucleoprotein A1 like 2)
- HS6ST3 (heparan sulfate 6-O-sulfotransferase 3)
- HSPA8 (heat shock protein family A (Hsp70) member 8)
- IDI1 (isopentenyl-diphosphate delta isomerase 1)
- IL25 (interleukin 25)
- INHBA (inhibin subunit beta A)
- IRF2BPL (interferon regulatory factor 2 binding protein like)
- ITGAV (integrin subunit alpha V)
- JDP2 (Jun dimerization protein 2)
- KLK1 (kallikrein 1)
- KLK15 (kallikrein related peptidase 15)
- LANCL2 (LanC like glutathione S-transferase 2)
- LILRB1 (leukocyte immunoglobulin like receptor B1)
- LRP11 (LDL receptor related protein 11)
- LRSAM1 (leucine rich repeat and sterile alpha motif containing 1)
- LYAR (Ly1 antibody reactive)
- MAD2L1 (mitotic arrest deficient 2 like 1)
- MAP4K2 (mitogen-activated protein kinase kinase kinase kinase 2)
- MBNL1 (muscleblind like splicing regulator 1)
- MCM2 (minichromosome maintenance complex component 2)
- MGAT1 (alpha-1,3-mannosyl-glycoprotein 2-beta-N-acetylglucosaminyltransferase)
- MICU2 (mitochondrial calcium uptake 2)
- MPL (MPL proto-oncogene, thrombopoietin receptor)
- MTRR (5-methyltetrahydrofolate-homocysteine methyltransferase reductase)
- NDST1 (N-deacetylase and N-sulfotransferase 1)
- NGF (nerve growth factor)
- NHLH2 (nescient helix-loop-helix 2)
- NONO (non-POU domain containing octamer binding)
- NR5A1 (nuclear receptor subfamily 5 group A member 1)
- NRG1 (neuregulin 1)
- NT5C3A (5'-nucleotidase, cytosolic IIIA)
- NTRK1 (neurotrophic receptor tyrosine kinase 1)
- OR3A3 (olfactory receptor family 3 subfamily A member 3)
- OR52L1 (olfactory receptor family 52 subfamily L member 1)
- PDCD1 (programmed cell death 1)
- PHACTR1 (phosphatase and actin regulator 1)
- PHF11 (PHD finger protein 11)
- PI4KAP1 (phosphatidylinositol 4-kinase alpha pseudogene 1)
- PI4KAP2 (phosphatidylinositol 4-kinase alpha pseudogene 2)
- PLXNA4 (plexin A4)
- POLN (DNA polymerase nu)
- PPP2R2D (protein phosphatase 2 regulatory subunit Bdelta)
- PRG3 (proteoglycan 3, pro eosinophil major basic protein 2)
- PRSS12 (serine protease 12)
- PSIP1 (PC4 and SRSF1 interacting protein 1)
- PTDSS2 (phosphatidylserine synthase 2)
- RAB11A (RAB11A, member RAS oncogene family)
- RAB17 (RAB17, member RAS oncogene family)
- REG1B (regenerating family member 1 beta)
- RHOT1 (ras homolog family member T1)
- RPS4X (ribosomal protein S4 X-linked)
- RRAGB (Ras related GTP binding B)
- SEC23A (SEC23 homolog A, COPII component)
- SLA2 (Src like adaptor 2)
- SRGAP3 (SLIT-ROBO Rho GTPase activating protein 3)
- SRP9 (signal recognition particle 9)
- SRSF4 (serine and arginine rich splicing factor 4)
- STK32A (serine/threonine kinase 32A)
- STRN (striatin)
- TAF2 (TATA-box binding protein associated factor 2)
- THRAP3 (thyroid hormone receptor associated protein 3)
- TM9SF2 (transmembrane 9 superfamily member 2)
- TMEM209 (transmembrane protein 209)
- TMPRSS11B (transmembrane serine protease 11B)
- TMX3 (thioredoxin related transmembrane protein 3)
- TXNDC15 (thioredoxin domain containing 15)
- UBA52 (ubiquitin A-52 residue ribosomal protein fusion product 1)
- UBAP2 (ubiquitin associated protein 2)
- UBE2A (ubiquitin conjugating enzyme E2 A)
- UGT2B15 (UDP glucuronosyltransferase family 2 member B15)
- USP34 (ubiquitin specific peptidase 34)
- VAMP7 (vesicle associated membrane protein 7)
- ZNF195 (zinc finger protein 195)
- ZNF230 (zinc finger protein 230)
- ZNF362 (zinc finger protein 362)
- ZNF79 (zinc finger protein 79)

Fitness decreased (157):
CCND3, DARS1, F2RL1, PAWR, SPTLC1, NOP16, PRPF6, EIF5A, COPS5, ADAMTSL4, DDX52, MTHFD1, RPP40, OR3A2, SPI1, HTR2B, TIMM8A, CBFA2T3, SUZ12, FKBP9, TWNK, DNM1P46, NCOR1, AKR1D1, AZIN1,
SIN3A, TGIF2, RGL4, CBLL2, GAK, NCBP2, C1QBP, IMPDH2, OR6B3, HLA-DPA1, SLC7A1, STX19, ACTL6A, ANP32B, TFCP2L1, ATP5F1C, RYK, ZMIZ1, DNAJC16, ADAMTS6, SPR, IFNA8, POLR2K, HSDL2, EFNA2,
TPCN2, DGKQ, ANAPC2, SHLD2P3, ILF3, DHX38, LIMD1, GAP43, RASL10B, DUS2, DNAI7, PRPF3, PIM1, SUPT16H, GMPR, TPO, TACC3, ADI1, BCL2L1, PPP4R1, SHLD2, RANBP1, TOMM40, PRDM7, BRWD1,
ALS2CL, PSMD11, SLC39A13, TRIM24, FREM1, PDCL, LSM1, CNGA1, RBMX, RBMS1, NME3, OSGEP, DHH, CNNM4, RBBP4, GPR83, KCNA6, ADAM22, WWTR1, PLXNA3, CAMKV, SFXN1, DLST, HRH2, OGDH,
MYBBP1A, ANXA8, CRYBB2, MAPK1, RASGEF1C, CYP2A6, ADAM12, RBMXL1, RNF138, GRINA, RHOA, HSD17B11, TXNDC5, IDH1, EOMES, SHLD2P1, PTPN11, PSME1, ATP6V1E2, DGCR2, RYR2, LTB4R, USP1, OLFM1, FKBP9P1,
BLOC1S5-TXNDC5, NIFK, EBP, SGPL1, POLR2C, AKT2, KDM3B, DDX5, EPB41, NAT8B, IGF1R, MED1, DHX16, POU4F3, OIT3, NMRAL1, HDAC7, AMDHD1, H1-7, PAFAH1B1, UTP4, WFDC5, SGIP1, NSRP1, TMED10,
CSF1, DEPP1, TMED2, HCCS, PPIE, CCR8, PAICS

Set: F36P-haematopoietic and lymphoid tissue
